Organism: Homo sapiens
Source: Enrichr library Orphanet Augmented 2021
Set type: genes associated with a disease
Resource: http://www.orphadata.org/

Genes (101):
- AHCY (adenosylhomocysteinase)
- ALDH18A1 (aldehyde dehydrogenase 18 family member A1)
- AURKB (aurora kinase B)
- BIRC5 (baculoviral IAP repeat containing 5)
- BUB1B (BUB1 mitotic checkpoint serine/threonine kinase B)
- C1QBP (complement C1q binding protein)
- CBX2 (chromobox 2)
- CCNA2 (cyclin A2)
- CCNB1 (cyclin B1)
- CCNB2 (cyclin B2)
- CCT2 (chaperonin containing TCP1 subunit 2)
- CCT3 (chaperonin containing TCP1 subunit 3)
- CCT4 (chaperonin containing TCP1 subunit 4)
- CCT5 (chaperonin containing TCP1 subunit 5)
- CCT6A (chaperonin containing TCP1 subunit 6A)
- CCT7 (chaperonin containing TCP1 subunit 7)
- CDC20 (cell division cycle 20)
- CDC25A (cell division cycle 25A)
- CDC45 (cell division cycle 45)
- CDC6 (cell division cycle 6)
- CDCA5 (cell division cycle associated 5)
- CDCA8 (cell division cycle associated 8)
- CDK1 (cyclin dependent kinase 1)
- CDK4 (cyclin dependent kinase 4)
- CENPA (centromere protein A)
- CKS1B (CDC28 protein kinase regulatory subunit 1B)
- CSE1L (chromosome segregation 1 like)
- DCTPP1 (dCTP pyrophosphatase 1)
- DSCC1 (DNA replication and sister chromatid cohesion 1)
- EXO1 (exonuclease 1)
- FANCG (FA complementation group G)
- FEN1 (flap structure-specific endonuclease 1)
- GINS2 (GINS complex subunit 2)
- GLO1 (glyoxalase I)
- GMNN (geminin DNA replication inhibitor)
- HASPIN (histone H3 associated protein kinase)
- HROB (homologous recombination factor with OB-fold)
- HSPD1 (heat shock protein family D (Hsp60) member 1)
- ILF2 (interleukin enhancer binding factor 2)
- IMPDH2 (inosine monophosphate dehydrogenase 2)
- KIF20A (kinesin family member 20A)
- KIF2C (kinesin family member 2C)
- KPNA2 (karyopherin subunit alpha 2)
- MAD2L1 (mitotic arrest deficient 2 like 1)
- MCM2 (minichromosome maintenance complex component 2)
- MCM3 (minichromosome maintenance complex component 3)
- MCM4 (minichromosome maintenance complex component 4)
- MCM6 (minichromosome maintenance complex component 6)
- MCM7 (minichromosome maintenance complex component 7)
- MIS18A (MIS18 kinetochore protein A)
- MSH2 (mutS homolog 2)
- MTHFD1 (methylenetetrahydrofolate dehydrogenase, cyclohydrolase and formyltetrahydrofolate synthetase 1)
- NDC1 (NDC1 transmembrane nucleoporin)
- NME1 (NME/NM23 nucleoside diphosphate kinase 1)
- NOLC1 (nucleolar and coiled-body phosphoprotein 1)
- NPM1 (nucleophosmin 1)
- OIP5 (Opa interacting protein 5)
- PA2G4 (proliferation-associated 2G4)
- PAICS (phosphoribosylaminoimidazole carboxylase and phosphoribosylaminoimidazolesuccinocarboxamide synthase)
- PARP1 (poly(ADP-ribose) polymerase 1)
- PBK (PDZ binding kinase)
- PCNA (proliferating cell nuclear antigen)
- PDCD2L (programmed cell death 2 like)
- PHB1 (prohibitin 1)
- PIMREG (PICALM interacting mitotic regulator)
- PLK1 (polo like kinase 1)
- POC1A (POC1 centriolar protein A)
- POLD2 (DNA polymerase delta 2, accessory subunit)
- PPIL1 (peptidylprolyl isomerase like 1)
- PRMT1 (protein arginine methyltransferase 1)
- PRMT5 (protein arginine methyltransferase 5)
- RACGAP1 (Rac GTPase activating protein 1)
- RAD54L (RAD54 like)
- RAN (RAN, member RAS oncogene family)
- RANBP1 (RAN binding protein 1)
- RFC3 (replication factor C subunit 3)
- RFC4 (replication factor C subunit 4)
- RFC5 (replication factor C subunit 5)
- RNASEH2A (ribonuclease H2 subunit A)
- RRM1 (ribonucleotide reductase catalytic subunit M1)
- RUVBL1 (RuvB like AAA ATPase 1)
- SAE1 (SUMO1 activating enzyme subunit 1)
- SEPHS1 (selenophosphate synthetase 1)
- SSRP1 (structure specific recognition protein 1)
- TEDC2 (tubulin epsilon and delta complex 2)
- TICRR (TOPBP1 interacting checkpoint and replication regulator)
- TIMELESS (timeless circadian regulator)
- TK1 (thymidine kinase 1)
- TMEM177 (transmembrane protein 177)
- TMEM97 (transmembrane protein 97)
- TPX2 (TPX2 microtubule nucleation factor)
- TRAIP (TRAF interacting protein)
- TRAP1 (TNF receptor associated protein 1)
- TRIP13 (thyroid hormone receptor interactor 13)
- TUBB (tubulin beta class I)
- TUBG1 (tubulin gamma 1)
- TYMS (thymidylate synthetase)
- UBE2T (ubiquitin conjugating enzyme E2 T)
- UNG (uracil DNA glycosylase)
- XRCC6 (X-ray repair cross complementing 6)
- ZWINT (ZW10 interacting kinetochore protein)

Set: Hyper-IgM syndrome type 5 ORPHA:101092
